Peeling skin syndrome
Homo sapiens, Enrichr library Jensen DISEASES

Set type: genes associated with a disease
Resource: http://diseases.jensenlab.org/

Genes (15):
- C6orf15 (chromosome 6 open reading frame 15)
- CCHCR1 (coiled-coil alpha-helical rod protein 1)
- CDSN (corneodesmosin)
- CHST8 (carbohydrate sulfotransferase 8)
- DSC1 (desmocollin 1)
- DSG1 (desmoglein 1)
- LIPH (lipase H)
- PSORS1C1 (psoriasis susceptibility 1 candidate 1)
- PSORS1C2 (psoriasis susceptibility 1 candidate 2)
- RPL41 (ribosomal protein L41)
- SPINK5 (serine peptidase inhibitor Kazal type 5)
- SPINK6 (serine peptidase inhibitor Kazal type 6)
- SPINK9 (serine peptidase inhibitor Kazal type 9)
- TCF19 (transcription factor 19)
- TGM5 (transglutaminase 5)
